# GOBP_POTASSIUM_ION_TRANSPORT

Organism: Mus musculus
Source: MSigDB 2026.2.Mm, GO biological process

potassium ion transport

Members (241):
Abcb8, Abcc8, Abcc9, Actn2, Adcyap1, Adora1, Adrb2, Ager, Akap5, Akap6, Akap7, Alg10, Amigo1, Ank2, Ank3, Ano6, Aqp1, Atf4, Atp12a, Atp1a1, Atp1a2, Atp1a3, Atp1a4, Atp1b1, Atp1b2,
Atp1b3, Atp1b4, Atp4a, Atp4b, Bin1, Cab39, Cacna1d, Casq2, Cav1, Cav3, Ccdc51, Cckar, Cd63, Cdk2, Cdkn1b, Cnga2, Cnga4, Cngb1, Cpox, Crbn, Cxcl1, Dlg1, Dpp10, Dpp6, Drd2,
Edn3, Fhl1, Flna, Fxyd2, Fxyd4, Gck, Ghitm, Gja5, Gnaq, Gnb2, Hbp1, Hcn1, Hcn2, Hcn3, Hcn4, Hcrt, Hpn, Htr2a, Kcna1, Kcna10, Kcna2, Kcna3, Kcna4, Kcna5, Kcna6,
Kcna7, Kcnab1, Kcnab2, Kcnab3, Kcnb1, Kcnb2, Kcnc1, Kcnc2, Kcnc3, Kcnc4, Kcnd1, Kcnd2, Kcnd3, Kcne1, Kcne2, Kcne3, Kcne4, Kcne5, Kcnf1, Kcng1, Kcng2, Kcng3, Kcng4, Kcnh1, Kcnh2,
Kcnh3, Kcnh4, Kcnh5, Kcnh6, Kcnh7, Kcnh8, Kcnip1, Kcnip2, Kcnip3, Kcnip4, Kcnj1, Kcnj10, Kcnj11, Kcnj12, Kcnj13, Kcnj14, Kcnj15, Kcnj16, Kcnj2, Kcnj3, Kcnj4, Kcnj5, Kcnj6, Kcnj8, Kcnj9,
Kcnk1, Kcnk10, Kcnk12, Kcnk13, Kcnk15, Kcnk16, Kcnk18, Kcnk2, Kcnk3, Kcnk4, Kcnk5, Kcnk6, Kcnk7, Kcnk9, Kcnma1, Kcnmb1, Kcnmb2, Kcnmb3, Kcnmb4, Kcnn1, Kcnn2, Kcnn3, Kcnn4, Kcnq1, Kcnq2,
Kcnq3, Kcnq4, Kcnq5, Kcnrg, Kcns1, Kcns2, Kcns3, Kcnt1, Kcnt2, Kcnu1, Kcnv1, Kcnv2, Kel, Kif5b, Large1, Letm1, Lrrc26, Lrrc38, Lrrc52, Lrrc55, Mcoln1, Mcoln3, Mtnr1b, Nalcn, Nedd4,
Nedd4l, Nos1, Nos3, Nppa, Nsf, Oprk1, Oxsr1, P2rx7, P2ry12, Pkd2, Pkd2l1, Plcb4, Prnp, Pten, Ptger3, Ptk2b, Rapgef3, Rgs4, Rgs7, Scn4a, Slc12a1, Slc12a2, Slc12a3, Slc12a4, Slc12a5,
Slc12a6, Slc12a7, Slc12a8, Slc12a9, Slc17a6, Slc17a7, Slc1a3, Slc24a1, Slc24a2, Slc24a3, Slc24a4, Slc24a5, Slc9a1, Slc9a2, Slc9a3, Slc9a4, Slc9a5, Slc9a6, Slc9a7, Slc9a8, Slc9a9, Slc9c1, Snap25, Snx27, Stk39,
Tmco3, Tmem175, Tmem38a, Tmem38b, Tmem43, Trem2, Trpm5, Tsc1, Vip, Vps4b, Wnk1, Wnk2, Wnk3, Wnk4, Wwp2, Ywhae

Exact source: GO:0006813
